GLIS2 (GLIS family zinc finger 2)
Homo sapiens, ChEA3 tissue library, upper GI

Content: genes co-expressed with the factor in samples of this tissue

Co-expressed genes (300):
IGSF22, ZNRF2P2, AKAP11, NPM1P24, MORC1, MIR1915HG, SLC25A11, ZNF662, SLC10A1, GOLGA2P9, CTC-550B14.1, ZFP1, RP11-401N16.2, CHCHD2P3, MTRF1LP1, TUBBP9, RP11-348H3.2, BPI, ZSCAN9, RP1-140K8.2, KCNF1, MTND1P15, FOXO1, RP11-353H3.1, RP11-366M4.17,
HEXA, RPL5P7, PTPRN2, PADI4, AC007229.3, PSMD7, RPL7P32, RP11-15B17.2, SF3B5, LZTS2, HDX, PDE4A, PNLIPRP2, FRMD5, HLA-DQB2, ZKSCAN2, MTND2P32, TPTE2P1, PPP1R35, YME1L1, RP11-172F4.2, KLF11, SSH3, BDNF, CATSPERD,
ASNSD1, BCRP2, AC129778.2, SRM, RPS2P35, H3C6, TTC31, VMA12, RSU1P2, METTL3, RPL23AP93, HNRNPA1P6, SKA2, DCN, PRIM2, AC111200.2, CMC4, RPL23AP74, BAD, TMEM187, MRPL10, RP11-574F21.3, KCNA5, AMD1P3, ANKRD40,
RP11-1029F8.1, SRSF1, PLK4, DHRS1, TOB2, PDPR, TMEM86A, POLR3GL, ANKRD2, MFGE8, LINC00680, RP11-119F7.3, FLG2, SLC16A6, SSPOP, CROCCP3, C6orf163, ZNF655, AC007283.4, CDYL, SRRM4, NR1D2, HOXA9, RPL21P112, YTHDF3,
PDE1A, PALM2AKAP2, ARHGAP11B, GS1-124K5.12, NKAPP1, DNM1P51, COA4, BP-2189O9.2, CCT4P2, SELENOI, EIF4BP6, CHIC2, RPL23AP16, RPL23AP7, ARHGEF25, NCK2, TMEM214, TRIOBP, CLEC2B, OR2A7, TIMM8A, LIN54, KIAA2013, THOC2, RPA2,
TANGO2, ZNF316, GS1-309P15.4, MYOZ2, RP4-777O23.3, FXYD6-FXYD2, OTOA, PRKAB2, RPLP0P6, SPDYE15, GCLC, TSSK3, USP16, TNFRSF19, CH17-431G21.1, ZNF603P, GOLM2, UGT2B4, DCUN1D2, GPAA1, STRIP1, RP11-762I7.5, AGAP4, RP11-465N4.2, GRSF1,
ADPRHL1, ARGFXP1, ZNF778, ARF6, LILRA5, CACHD1, RELT, FAM91A1, DMXL2, GASK1B, NPIPB6, POLR2C, ENPP7P1, KNG1, CTD-2265D6.2, INPP5A, MTHFD1, BMS1P7, RPSA2, RP11-727A23.1, RP11-365D23.2, C2orf92, NUTM2B, DNMBP, RPL17P2,
VPS35P1, ZDHHC20P3, RP11-681H10.1, NFRKB, RP11-471J7.1, BMS1, ATXN1, RP11-1152B5.1, RP4-669P10.19, LBX2, ST6GALNAC4P1, ZNF80, KIZ, FRG1, MLYCD, AKTIP, RP11-485M7.1, BMS1P2, SLC5A10, RP11-576C12.1, CHCHD2P9, TRAPPC3, SPNS1, AC009120.3, CDC23,
RBM12B, CA3, CCM2L, AC005307.3, ANKRD62P1, AP000347.4, CDC123, SRR, SNUPN, RPL23AP82, IQCE, CSPG4P5, RP11-1060J15.3, NUFIP1P1, CEP19, SIRPB2, CSNK1G1, CCDC149, TPTEP1, MMP24, C6orf47, RPS26P4, SFT2D3, KIF5C, NUTM2A,
GINS4, PAIP2, SELENON, PCBP2, ZNF416, LMO7DN, AC098826.5, KRT8P46, RP11-359H3.1, RPL31P61, RP11-458I7.1, SCAMP1, RP11-315D16.2, SYNM, ENTPD2, PTCHD3P1, FAM91A3P, LINC03124, RP11-505K9.4, DUXAP8, SERTM2, CSPG4P13, VN1R74P, AC093724.2, RP11-274B21.2,
ST3GAL1P1, LMOD1, RNF2P1, CPO, RP13-210D15.9, CPSF1P1, OR2C3, NBPF7P, HNRNPA1P7, RP11-346J10.2, CH17-478G19.2, ZFP90, PDPK2P, AC010642.2, SPTLC1P1, CAPN3, PKD1L3, NLRP3P1, TUBA3D, CTD-2339M3.1, RP11-73B2.6, RP11-496H1.1, FGF11, ZNF12, RPL29P23,
RP11-346M5.1, AC131097.4, RP11-702H23.2, DPYS, RP11-231I13.2, RP11-551L14.8, IFNWP19, ACSM5, AC010547.9, ZP3RP, WHR1B, RP11-262H14.11, RP11-119D9.4, SIGLEC22P, RP11-69H7.2, UBE2L4, AL450992.6, LRRC37A15P, RP11-403P17.5, GPR79P, ACOT6, SAA2-SAA4, RP11-58C22.1, RP11-55J15.2, RNF126P1
